SM2R.aa
Caenorhabditis elegans, Alliance of Genome Resources curated wild-type expression

post-embryonic cell of pedigree SM2R.aa

Identifier: WBbt:0007325
Parent terms: is a post-embryonic cell

Genes expressed here (1):
- dig-1 (Mesocentin): (Nematoda Life Stage, in situ reporter) PMID:16887823
